visual system (part 4 of 4)
Xenopus laevis, Alliance of Genome Resources curated wild-type expression

The sensory system used for sight.

Identifier: XAO:0003198
Parent terms: is a sensory system

Genes expressed here, continued:
- ephb1.L: (NF stage 40, RNA in situ) PMID:12165469
- hes5.7.L: (NF stage 28, RNA in situ) PMID:27576864
- nfatc3.S: (NF stage 26, RNA in situ) PMID:16571629; (NF stage 28, RNA in situ) PMID:16571629
- nipsnap1.L: (NF stage 35 and 36, RNA in situ) PMID:21896182; (NF stage 32, RNA in situ) PMID:21896182; 1 more
- dmrta2.S: (NF stage 22, RNA in situ) PMID:23064029; (NF stage 25, RNA in situ) PMID:23064029
- fgfr4.S (fibroblast growth factor receptor 4 S homeolog): (NF stage 29 and 30, RNA in situ) PMID:7655077
- rac1.L: (NF stage 25, RNA in situ) PMID:12049773; (NF stage 33 and 34, RNA in situ) PMID:12049773; 1 more
- LOC108705066: (NF stage 40 to 50, RNA in situ) PMID:15558486; (NF stage 40, RNA in situ) PMID:12165469
- prmt1.S: (NF stage 26 to 32, RNA in situ) PMID:28634230
- amotl2.S: (NF stage 16 to 23, RNA in situ) PMID:18007592
- pdik1l.S: (NF stage 32, RNA in situ) PMID:21896182
- sh2d3c.L (SH2 domain containing 3C L homeolog): (NF stage 33 and 34, RNA in situ) PMID:24801179; (NF stage 19, RNA in situ) PMID:24801179; 3 more
- pdcd10.S: (NF stage 21, RNA in situ) PMID:16281171
- arhgap26.L: (NF stage 29 and 30, RNA in situ) PMID:21622574
- aplnr.L: (NF stage 35 and 36, RNA in situ) PMID:18539143
- prrx2.L: (NF stage 35 and 36, RNA in situ) PMID:29896701
- rbpms.L: (NF stage 35 and 36, RNA in situ) PMID:21601348; (NF stage 42, RNA in situ) PMID:21601348
- anos1.L: (NF stage 24, RNA in situ) PMID:19681139
- sox12.S: (NF stage 20, RNA in situ) PMID:25286121; (NF stage 28, RNA in situ) PMID:25286121; 1 more
- net1.L: (NF stage 24, RNA in situ) PMID:15008826
- hyal2.L: (NF stage 28, RNA in situ) PMID:11804776
- chd2.L: (NF stage 28 to 35/36, RNA in situ) PMID:14729263; (NF stage 35 and 36, RNA in situ) PMID:14729263
- arid3a.S: (NF stage 31, RNA in situ) PMID:15680369
- nop14.L: (NF stage 35 and 36 to 37/38, RNA in situ) PMID:24155242; (NF stage 23 to 25, RNA in situ) PMID:24155242; 1 more
- six3.S: (NF stage 29 and 30, RNA in situ) PMID:11231090; (NF stage 39, RNA in situ) PMID:11231090; 1 more
- smarca2.L: (NF stage 32 to 35/36, RNA in situ) PMID:14729263; (NF stage 28 to 35/36, RNA in situ) PMID:14729263
- sox5.S: (NF stage 23, RNA in situ) PMID:22764049
- zeb2.L: (NF stage 18, RNA in situ) PMID:18182442; (NF stage 28, RNA in situ) PMID:18182442; 1 more
- neurog1.L: (NF stage 28, RNA in situ) PMID:27576864; (NF stage 26, RNA in situ) PMID:17434474; 2 more
- srsf12.L: (NF stage 20, RNA in situ) PMID:18521943
- pdx1.L: (NF stage 37 and 38, RNA in situ) PMID:33098302
- tnfaip1.L: (NF stage 23 to 25, RNA in situ) PMID:24155242; (NF stage 32, RNA in situ) PMID:24155242; 1 more
- neurod4.L: (NF stage 32, RNA in situ) PMID:16040025; (NF stage 41, RNA in situ) PMID:24449845; 2 more
- fyn.L: (NF stage 31, RNA in situ) PMID:19123139; (NF stage 28, RNA in situ) PMID:19123139; 1 more
- neurod1.L: (NF stage 23, RNA in situ) PMID:18573199; (NF stage 32, RNA in situ) PMID:23874955; 19 more
- lgals9.L: (NF stage 24, RNA in situ) PMID:22826267; (NF stage 27 to 31, RNA in situ) PMID:22826267
- enpp2.S: (NF stage 37 and 38, RNA in situ) PMID:19598106
- slc17a7.L: (NF stage 39 to 40, RNA in situ) PMID:28863786
- rad21.S (RAD21 cohesin complex component S homeolog): (NF stage 26 to 32, RNA in situ) PMID:28634230
- sema6b.L: (NF stage 35 and 36, RNA in situ) PMID:18985750
- tle5.S: (NF stage 22, RNA in situ) PMID:10704855; (NF stage 22 to 23, RNA in situ) PMID:20356955; 3 more
- pik3ca.L: (NF stage 26 to 32, RNA in situ) PMID:28634230
- dlx2.L: (NF stage 33 and 34, RNA in situ) PMID:25446275; (NF stage 33 and 34, RNA in situ) PMID:8100768; 6 more
- neurod1.S: (NF stage 33 and 34, RNA in situ) PMID:19703558; (NF stage 20, RNA in situ) PMID:19703558; 1 more
- klf15.L (KLF transcription factor 15 L homeolog): (NF stage 35 and 36, RNA in situ) PMID:26198170; (NF stage 39, RNA in situ) PMID:26198170
- sulf2.L (sulfatase 2 L homeolog): (NF stage 23, RNA in situ) PMID:19059363; (NF stage 28, RNA in situ) PMID:19059363; 1 more
- col2a1.S: (NF stage 46, RNA in situ) PMID:1918153
- dkk1.L: (NF stage 35 and 36, RNA in situ) PMID:22791896; (NF stage 26, RNA in situ) PMID:10495270; 2 more
- isl2.L: (NF stage 28, RNA in situ) PMID:27576864
- tet2.L: (NF stage 26 to 32, RNA in situ) PMID:28634230
- cacna1d.L: (NF stage 40, RNA in situ) PMID:19795515; (NF stage 24 to 26, RNA in situ) PMID:19795515; 3 more
- adprhl1.L: (NF stage 39 to 40, RNA in situ) PMID:32726316
- notch1.L: (NF stage 45, RNA in situ) PMID:12877990; (NF stage 40, RNA in situ) PMID:12877990; 2 more
- sp1.L: (NF stage 32 to 33/34, RNA in situ) PMID:20801111; (NF stage 28, RNA in situ) PMID:20801111
- hoxc12.L: (NF stage 20, RNA in situ) PMID:11472855
- cdk5r1l.S: (NF stage 35 and 36, RNA in situ) PMID:10049569
- pfdn6.L: (NF stage 22 to 23, RNA in situ) PMID:26009237; (NF stage 33 and 34, RNA in situ) PMID:26009237
- gnb3.L: (NF stage 29 and 30, RNA in situ) PMID:15763213
- foxf1.S: (NF stage 40, RNA in situ) PMID:11291856
- rhob.S: (NF stage 33 and 34, RNA in situ) PMID:17049930; (NF stage 22, RNA in situ) PMID:17049930; 1 more
- lhx2.L (LIM homeobox 2 L homeolog): (NF stage 33 and 34, RNA in situ) PMID:26811386
- cdc25a.S (cell division cycle 25A S homeolog): (NF stage 20, RNA in situ) PMID:21948711; (NF stage 26, RNA in situ) PMID:21948711
- dct.L: (NF stage 39, RNA in situ) PMID:21538684; (NF stage 28 to 29/30, RNA in situ) PMID:20116373; 12 more
- entpd1.L: (NF stage 19 to 39, RNA in situ) PMID:16380227
- eed.L (embryonic ectoderm development L homeolog): (NF stage 18, RNA in situ) PMID:25617436; (NF stage 24 to 26, RNA in situ) PMID:19877271; 4 more
- usp7.S: (NF stage 26 to 32, RNA in situ) PMID:28634230
- ntrk2.L: (NF stage 45, RNA in situ) PMID:8873757
- xxylt1.S: (NF stage 24 to 33/34, RNA in situ) PMID:25403746
- carm1.S: (NF stage 28, RNA in situ) PMID:30127333; (NF stage 24, RNA in situ) PMID:30127333; 3 more
- fgfr1.L: (NF stage 29 and 30, RNA in situ) PMID:7655077; (NF stage 19, RNA in situ) PMID:10642793
- wnt9a.L: (NF stage 35 and 36, RNA in situ) PMID:22028899
- yy1.L: (NF stage 26 to 32, RNA in situ) PMID:28634230
- atoh7.S: (NF stage 41 to 42, RNA in situ) PMID:16112102; (NF stage 42, RNA in situ) PMID:15677728; 11 more
- cryaa.S: (NF stage 35 and 36, RNA in situ) PMID:27993984; (NF stage 26 to 32, RNA in situ) PMID:12112470; 1 more
- spry2.S: (NF stage 29 and 30, RNA in situ) PMID:22185339; (NF stage 37 and 38, RNA in situ) PMID:22185339
- zfp36l1.L: (NF stage 27 to 28, RNA in situ) PMID:18418350; (NF stage 19 to 20, RNA in situ) PMID:18418350; 1 more
- prdm1.S: (NF stage 26, RNA in situ) PMID:25690332
- vax2.L (ventral anterior homeobox 2 L homeolog): (adult frog stage, RNA in situ) PMID:18942138; (NF stage 28, RNA in situ) PMID:15120626; 16 more
- tspan7.L (tetraspanin 7 L homeolog): (NF stage 31, RNA in situ) PMID:22940433; (NF stage 26, RNA in situ) PMID:22940433
- mpo.L: (NF stage 35 and 36, RNA in situ) PMID:21069823
- prmt7.L: (NF stage 25, RNA in situ) PMID:30127333; (NF stage 40, RNA in situ) PMID:30127333; 2 more
- kmt2d.L: (NF stage 29 and 30, RNA in situ) PMID:30980591; (NF stage 28, RNA in situ) PMID:30980591; 1 more
- mmp11.L: (NF stage 45, RNA in situ) PMID:11357192
- tcea1.L: (NF stage 32, RNA in situ) PMID:20308572
- gli1.S: (NF stage 41, RNA in situ) PMID:12620982; (NF stage 28 to 41, RNA in situ) PMID:12620982
- rgs4.S: (NF stage 10.25 to 35/36, RNA in situ) PMID:10851124
- rps15a.L: (NF stage 32, RNA in situ) PMID:9375795
- ptpn11b.L: (NF stage 28, RNA in situ) PMID:18647419
- frs2.L: (NF stage 29 and 30, RNA in situ) PMID:11836786; (NF stage 26, RNA in situ) PMID:11836786
- raf1.S: (NF stage 26 to 32, RNA in situ) PMID:28634230
- dhh.L: (NF stage 41, RNA in situ) PMID:12620982; (NF stage 33 and 34 to 42, RNA in situ) PMID:12620982
- nap1l1.S: (NF stage 28, RNA in situ) PMID:14550533; (NF stage 33 and 34, RNA in situ) PMID:14550533; 3 more
- gpm6b.S: (NF stage 29 and 30, RNA in situ) PMID:10888738; (NF stage 29 and 30 to 55, RNA in situ) PMID:10888738
- nrn1.L: (NF stage 37 and 38 to 45, RNA in situ) PMID:11406826
- axin2l.L (axin 2 like L homeolog): (NF stage 37 and 38 to 42, RNA in situ) PMID:21059920
- fbxo43.L: (NF stage 20, RNA in situ) PMID:26327321; (NF stage 29 and 30, RNA in situ) PMID:26327321
- nfya.S: (NF stage 24 to 42, RNA in situ) PMID:25403746
- ywhaq.S: (NF stage 40, RNA in situ) PMID:16607644
- htr1a.L: (NF stage 41, RNA in situ) PMID:9221903
- flvcr2.L: (NF stage 22 to 23, RNA in situ) PMID:18007592
- usp54.L: (NF stage 32, RNA in situ) PMID:22196400
- ptprs.S: (NF stage 28, RNA in situ) PMID:10727868; (NF stage 19, RNA in situ) PMID:10727868
- best2.L: (NF stage 66, RNA in situ) PMID:12939260
- rassf10.L: (NF stage 14 to 25, RNA in situ) PMID:24360908; (NF stage 25, RNA in situ) PMID:24360908
- sdcbp.L: (NF stage 31, RNA in situ) PMID:18256285
- prdm4.L: (NF stage 31, RNA in situ) PMID:25690332
- nefm.L (neurofilament medium chain L homeolog): (NF stage 66, RNA in situ) PMID:12724842; (NF stage 28, RNA in situ) PMID:21529371; 1 more
- ubtf.L: (NF stage 25 to 26, RNA in situ) PMID:35041640; (NF stage 26, RNA in situ) PMID:35041640; 1 more
- mmp16.L: (NF stage 15 to 33/34, RNA in situ) PMID:16609697
- XB5937757.L: (NF stage 26 to 27, RNA in situ) PMID:27002171; (NF stage 20 to 24, RNA in situ) PMID:27002171
- cryga.9.L: (NF stage 35 and 36, RNA in situ) PMID:16607642
- enc1.L: (NF stage 24 to 32, RNA in situ) PMID:12972004
- gnl3.L: (NF stage 13 to 29/30, RNA in situ) PMID:17000755
- h3-5.L (H3.5 histone L homeolog): (NF stage 28, RNA in situ) PMID:15977180; (NF stage 32, RNA in situ) PMID:21084603
- cldn1.S: (NF stage 29 and 30, RNA in situ) PMID:20576541
- pou4f1.L: (NF stage 42, RNA in situ) PMID:28427856; (NF stage 42, RNA in situ) PMID:30055071; 8 more
- cbfa2t3.L: (NF stage 26 to 27, RNA in situ) PMID:23637333
- nog4.L (noggin 4 L homeolog): (NF stage 25, RNA in situ) PMID:27389985
- six1.L: (NF stage 24, RNA in situ) PMID:19224982; (NF stage 19 to 21, RNA in situ) PMID:26864374; 7 more
- cdt1.L: (NF stage 26 to 32, RNA in situ) PMID:28634230
- irx1.L: (NF stage 14 to 15, RNA in situ) PMID:17428460; (NF stage 13 to 14, RNA in situ) PMID:15223346; 3 more
- drg1.L: (NF stage 22, RNA in situ) PMID:14644502; (NF stage 22, RNA in situ) PMID:15676025; 4 more
- nucleolin.L: (NF stage 25, RNA in situ) PMID:35041640; (NF stage 32, RNA in situ) PMID:35041640
- jmjd6.L (jumonji domain containing 6 L homeolog): (NF stage 28, RNA in situ) PMID:26157142; (NF stage 17 to 20, RNA in situ) PMID:26157142; 2 more
- cfl1.S: (NF stage 15 to 32, RNA in situ) PMID:8603919
- pou3f2.L: (NF stage 28, RNA in situ) PMID:27576864; (NF stage 39, RNA in situ) PMID:29877572
- prps1.L: (NF stage 33 and 34, RNA in situ) PMID:19681139
- pafah1b1.S: (NF stage 29 and 30, RNA in situ) PMID:22507908
- lhx9.L: (NF stage 33 and 34, RNA in situ) PMID:26811386; (NF stage 46, RNA in situ) PMID:26811386; 6 more
- arvcf.L: (NF stage 31, RNA in situ) PMID:22028109; (NF stage 26 to 27, RNA in situ) PMID:22028109
- pcdh1.L: (NF stage 28, RNA in situ) PMID:11944936
- egln2.L: (NF stage 21, RNA in situ) PMID:22645445
- arhgap45.L: (NF stage 32, RNA in situ) PMID:20308572
- cyp26a1.L: (NF stage 37 and 38, RNA in situ) PMID:16875885; (NF stage 32, RNA in situ) PMID:19141675; 8 more
- wnt7b.L: (NF stage 11 to 28, RNA in situ) PMID:9473337
- cct3.S: (NF stage 28, RNA in situ) PMID:8901050; (NF stage 23, RNA in situ) PMID:8901050; 1 more
- sema5b.S: (NF stage 32, RNA in situ) PMID:18985750; (NF stage 23 to 27, RNA in situ) PMID:18985750; 1 more
- arnt.S: (NF stage 28, RNA in situ) PMID:11578881; (NF stage 35 and 36, RNA in situ) PMID:11578881
- taf1b.L: (NF stage 32, RNA in situ) PMID:21896182
- rbm17.L: (NF stage 28, RNA in situ) PMID:15254896; (NF stage 37 and 38, RNA in situ) PMID:15254896; 1 more
- celf1.L: (NF stage 42, RNA in situ) PMID:28427856; (NF stage 35 and 36, RNA in situ) PMID:21896182; 8 more
- ipo7.L: (NF stage 27 to 28, RNA in situ) PMID:10906471; (NF stage 29 and 30, RNA in situ) PMID:10906471
- sox2.S: (NF stage 37 and 38, RNA in situ) PMID:29217200; (NF stage 21, RNA in situ) PMID:16525062; 5 more
- pknox1.L: (NF stage 40, RNA in situ) PMID:26393999
- not.L: (NF stage 22, RNA in situ) PMID:28778799
- pnp.L: (NF stage 28, RNA in situ) PMID:19598125
- nkx2-5.L: (NF stage 37 and 38, RNA in situ) PMID:16728474
- hook2.L: (NF stage 32, RNA in situ) PMID:28096217
- eif4a3.S (eukaryotic translation initiation factor 4A3, gene 1 S homeolog): (NF stage 23, RNA in situ) PMID:9334272; (NF stage 27, RNA in situ) PMID:9334272
- fxyd2.S: (NF stage 28 to 39, RNA in situ) PMID:11686233
- znf367.L: (NF stage 40, RNA in situ) PMID:30087422; (NF stage 27, RNA in situ) PMID:30087422; 1 more
- gpr4l.2.S: (NF stage 24, RNA in situ) PMID:15298682; (NF stage 35 and 36, RNA in situ) PMID:26244992; 3 more
- ptprd.S: (NF stage 24, RNA in situ) PMID:10727868; (NF stage 19, RNA in situ) PMID:10727868; 1 more
- clock.L: (NF stage 35 and 36 to 37/38, RNA in situ) PMID:25238599; (NF stage 37 and 38, RNA in situ) PMID:25238599; 1 more
- efnb2.S (ephrin B2 S homeolog): (NF stage 21, RNA in situ) PMID:9259557; (NF stage 20, RNA in situ) PMID:20667918; 1 more
- pdzk1ip1.S: (NF stage 23, RNA in situ) PMID:19909807
- sf3a2.S: (NF stage 32, RNA in situ) PMID:21084603
- nelfa.L: (NF stage 35 and 36, RNA in situ) PMID:31031646; (NF stage 25, RNA in situ) PMID:31031646
- bmp7.L (bone morphogenetic protein 7, gene 1 L homeolog): (NF stage 32, RNA in situ) PMID:18715948; (NF stage 32, RNA in situ) PMID:17294367; 7 more
- pcna.L: (NF stage 51, RNA in situ) PMID:10870090; (NF stage 26 to 32, RNA in situ) PMID:28634230
- zeb1.L: (NF stage 13 to 44, RNA in situ) PMID:16518800; (NF stage 13 to 26, RNA in situ) PMID:16518800; 1 more
- rpsa.S: (NF stage 32, RNA in situ) PMID:21084603
- mab21l2.L: (NF stage 25, RNA in situ) PMID:11162683; (NF stage 29 and 30, RNA in situ) PMID:15613244; 9 more
- tcp1.S: (NF stage 22 to 23, RNA in situ) PMID:26009237; (NF stage 42, RNA in situ) PMID:26009237
- tle2.L: (NF stage 28, RNA in situ) PMID:20356955; (NF stage 23, RNA in situ) PMID:20356955; 2 more
- hells.L: (NF stage 28 to 32, RNA in situ) PMID:14729263
- gse1.S: (NF stage 18, RNA in situ) PMID:15614783; (NF stage 22, RNA in situ) PMID:15614783
- nog.L: (NF stage 21, RNA in situ) PMID:27389985; (NF stage 25, RNA in situ) PMID:27389985
- alx1.L: (NF stage 33 and 34, RNA in situ) PMID:29896701; (NF stage 29 and 30, RNA in situ) PMID:29896701
- srd5a3.L (steroid 5 alpha-reductase 3 L homeolog): (NF stage 33 and 34, RNA in situ) PMID:27373510
- hmga2.L: (NF stage 32, RNA in situ) PMID:18425117
- abi2.L: (NF stage 32, RNA in situ) PMID:22196400
- tsku.L (tsukushi, small leucine rich proteoglycan L homeolog): (NF stage 23, RNA in situ) PMID:16319115
- cdkn2aip.L: (NF stage 20, RNA in situ) PMID:16281171
- gskip.L: (NF stage 35 and 36 to 37/38, RNA in situ) PMID:24155242; (NF stage 32, RNA in situ) PMID:24155242; 1 more
- pdk4.L: (NF stage 29 and 30, RNA in situ) PMID:15614765
- pitx2.S: (NF stage 35 and 36, RNA in situ) PMID:22832275; (NF stage 45 to 66, RNA in situ) PMID:11520678; 1 more
- fam89a.L: (NF stage 24 to 33/34, RNA in situ) PMID:25403746
- htr2b.L: (NF stage 40, RNA in situ) PMID:12877990; (NF stage 45, RNA in situ) PMID:12877990
- hoxb5.L: (NF stage 29 and 30, RNA in situ) PMID:28791673
- mxi1.L: (NF stage 18, RNA in situ) PMID:15614783; (NF stage 27, RNA in situ) PMID:16457797; 3 more
- efna3.L: (NF stage 32, RNA in situ) PMID:21084603
- pax8.L: (NF stage 35 and 36, RNA in situ) PMID:10535314; (NF stage 27 to 28, RNA in situ) PMID:11923205; 1 more
- ebf3.L: (NF stage 37 and 38, RNA in situ) PMID:21839736; (NF stage 33 and 34, RNA in situ) PMID:19736324; 2 more
- sag.S: (adult frog stage, RNA in situ) PMID:10336455
- ddx5.S: (NF stage 26 to 32, RNA in situ) PMID:28634230
- cdk1.L: (NF stage 18, RNA in situ) PMID:12711547; (NF stage 20, RNA in situ) PMID:12711547; 3 more
- neurog2.L: (NF stage 26 to 42, RNA in situ) PMID:25286121; (NF stage 41, RNA in situ) PMID:24449845; 2 more
- hes4.S: (NF stage 13 to 21, RNA in situ) PMID:16077089; (NF stage 19, RNA in situ) PMID:22826267; 5 more
- kcne1.L: (NF stage 28 to 35/36, RNA in situ) PMID:18931301; (NF stage 28, RNA in situ) PMID:18931301
- zfpm1.L: (NF stage 35 and 36, RNA in situ) PMID:10769228; (NF stage 26 to 27, RNA in situ) PMID:23637333; 1 more
- pou4f2.L: (NF stage 37 and 38, RNA in situ) PMID:27555585
- fbxw2.L: (NF stage 26 to 29/30, RNA in situ) PMID:26327321
- anxa2.L: (NF stage 28, RNA in situ) PMID:15977180
- lmo2.S (LIM domain only 2 S homeolog): (NF stage 24, RNA in situ) PMID:18718762
- slc20a1.L: (NF stage 25, RNA in situ) PMID:16531124; (NF stage 28, RNA in situ) PMID:16531124; 3 more
- htra4.L: (NF stage 28 to 29/30, RNA in situ) PMID:22196400; (NF stage 32, RNA in situ) PMID:22196400
- rax2.S: (NF stage 20 to 24, RNA in situ) PMID:21839734
- snrpe.L: (NF stage 28, RNA in situ) PMID:15893974
- ras-dva1.L: (NF stage 45 to 46, RNA in situ) PMID:21056124; (NF stage 46, RNA in situ) PMID:21056124
- traf6.S: (NF stage 29 and 30, RNA in situ) PMID:16023795; (NF stage 22, RNA in situ) PMID:16023795
- mta1.L: (NF stage 26 to 32, RNA in situ) PMID:28634230
- evl.L: (NF stage 35 and 36, RNA in situ) PMID:15661649
- nf2.S: (NF stage 40, RNA in situ) PMID:26344136
- hltf.L: (NF stage 28 to 35/36, RNA in situ) PMID:14729263
- cacna1h.L: (NF stage 35 and 36 to 37/38, RNA in situ) PMID:19795515
- pim1.L: (NF stage 26 to 32, RNA in situ) PMID:28634230
- zfand6.S: (NF stage 32, RNA in situ) PMID:24623074
- mcl1.L: (NF stage 20, RNA in situ) PMID:32141178
- casp3.2.S: (NF stage 26, RNA in situ) PMID:21262809
- olfm2.L: (NF stage 33 and 34, RNA in situ) PMID:11784068; (NF stage 22 to 35/36, RNA in situ) PMID:11784068; 1 more
- hdac1.L: (NF stage 26 to 32, RNA in situ) PMID:28634230
- pcdh7.L: (NF stage 28, RNA in situ) PMID:16426602; (NF stage 28, RNA in situ) PMID:9512415
- gli2.S: (NF stage 28 to 41, RNA in situ) PMID:12620982; (NF stage 41, RNA in situ) PMID:12620982
- appl1.L: (NF stage 35 and 36, RNA in situ) PMID:20568240; (NF stage 32, RNA in situ) PMID:20568240; 1 more
- ehmt2.L: (NF stage 26 to 32, RNA in situ) PMID:28634230
- pecam1.L: (NF stage 26, RNA in situ) PMID:23637333
- vsx1.L: (NF stage 41, RNA in situ) PMID:23874955; (NF stage 37 and 38, RNA in situ) PMID:27555585; 9 more
- slc19a2.S: (NF stage 35 and 36, RNA in situ) PMID:18492243
- otub1.L: (NF stage 32, RNA in situ) PMID:22196400
- pym1.L: (NF stage 26, RNA in situ) PMID:19681139
- rspo2.L: (NF stage 33 and 34 to 35/36, RNA in situ) PMID:25156440
- gnb3.S: (NF stage 35 and 36, RNA in situ) PMID:29530879
- bmper.L: (NF stage 18, RNA in situ) PMID:18694564; (NF stage 21, RNA in situ) PMID:18694564; 1 more
- bop1.S: (NF stage 28, RNA in situ) PMID:21089078; (NF stage 20 to 25, RNA in situ) PMID:21089078
- erbb3.L: (NF stage 28, RNA in situ) PMID:16258939
- tcf7l1.L: (NF stage 28, RNA in situ) PMID:18687117; (NF stage 26 to 28, RNA in situ) PMID:20171202
- trio.L: (NF stage 28, RNA in situ) PMID:30844509
- hspa9.L: (NF stage 37 and 38, RNA in situ) PMID:26335666; (NF stage 31, RNA in situ) PMID:26335666; 1 more
- gadd45a.S: (NF stage 32, RNA in situ) PMID:21854844
- opa1.L: (NF stage 23, RNA in situ) PMID:28663132; (NF stage 29 and 30, RNA in situ) PMID:28663132
- e2f3.S: (NF stage 29 and 30, RNA in situ) PMID:10882064; (NF stage 25, RNA in situ) PMID:10882064
- cxcr4.L: (NF stage 25, RNA in situ) PMID:23712262
- ncoa3.L: (NF stage 32, RNA in situ) PMID:22196400
- jun.L: (NF stage 22, RNA in situ) PMID:11044605; (NF stage 25 to 32, RNA in situ) PMID:11044605
- aspn.L: (NF stage 35 and 36, RNA in situ) PMID:26443635; (NF stage 22, RNA in situ) PMID:26443635; 1 more
- khdrbs1.S: (NF stage 32, RNA in situ) PMID:18521943; (NF stage 20, RNA in situ) PMID:18521943; 1 more
- cyrib.L: (NF stage 32, RNA in situ) PMID:22196400
- fgf2.L: (NF stage 33 and 34, RNA in situ) PMID:10885755; (NF stage 26 to 32, RNA in situ) PMID:10885755
- nkx2-2.S: (NF stage 45, RNA in situ) PMID:16752377
- mafb.S: (NF stage 31, RNA in situ) PMID:11231068; (NF stage 28, RNA in situ) PMID:11231068; 4 more
- gli1.L: (NF stage 35 and 36, RNA in situ) PMID:16687448
- tbl1xr1.L: (NF stage 32, RNA in situ) PMID:20308572
- sox2.L (SRY-box 2 L homeolog): (NF stage 19, RNA in situ) PMID:21601348; (NF stage 41, RNA in situ) PMID:24449845; 40 more
- hprt1.L: (NF stage 24 to 33/34, RNA in situ) PMID:25403746
- yap1.S (Yes associated protein 1 S homeolog): (NF stage 40, RNA in situ) PMID:26393999; (NF stage 24 to 35/36, RNA in situ) PMID:26393999
- f2r.L: (NF stage 22 to 66, RNA in situ) PMID:14516676
- cab39.L: (NF stage 29 and 30, RNA in situ) PMID:20503379
- rnf146.S: (NF stage 28, RNA in situ) PMID:28807725
- pa2g4.L (proliferation-associated 2G4 L homeolog): (NF stage 28, RNA in situ) PMID:21089078
- bmi1.S: (NF stage 19, RNA in situ) PMID:8555110; (NF stage 28, RNA in situ) PMID:8555110
- lemd3.S: (NF stage 27, RNA in situ) PMID:12642484
- atp2a2.S: (NF stage 26 to 37/38, RNA in situ) PMID:21074636
- sec23ip.S: (NF stage 26, RNA in situ) PMID:20308572
- cbl.L: (NF stage 26 to 32, RNA in situ) PMID:28634230
- id2.L: (NF stage 33 and 34, RNA in situ) PMID:14651922; (NF stage 37 and 38 to 39, RNA in situ) PMID:15242799; 1 more
- acvr1b.S: (NF stage 22, RNA in situ) PMID:15614766; (NF stage 24, RNA in situ) PMID:15614766
- ctbp2l.S: (NF stage 31, RNA in situ) PMID:17442301
- myt1.S: (NF stage 17, RNA in situ) PMID:12217326; (NF stage 28 to 32, RNA in situ) PMID:8980226; 3 more
- ptk2.L: (NF stage 35 and 36, RNA in situ) PMID:7649362; (NF stage 26 to 32, RNA in situ) PMID:28634230
- tyro3.L: (NF stage 40, RNA in situ) PMID:12034491
- XB5802829.S: (NF stage 29 and 30, RNA in situ) PMID:7585965
- got1.S (glutamic-oxaloacetic transaminase 1 homeolog): (NF stage 23, RNA in situ) PMID:19598125
- pitx2.L (paired like homeodomain 2 L homeolog): (NF stage 33 and 34, RNA in situ) PMID:30428378; (NF stage 28, RNA in situ) PMID:28818840
- tial1.L: (NF stage 24 to 27, RNA in situ) PMID:16527256; (NF stage 27, RNA in situ) PMID:16527256
- ctdnep1.L: (NF stage 28, RNA in situ) PMID:12083771; (NF stage 33 and 34, RNA in situ) PMID:12083771
- ret.S: (NF stage 35 and 36, RNA in situ) PMID:16574097
- lhx1.L: (NF stage 35 and 36, RNA in situ) PMID:9891877
- aldoa.S: (NF stage 35 and 36, RNA in situ) PMID:11287212
- smarcc1.L: (NF stage 17 to 22, RNA in situ) PMID:12204251; (NF stage 23, RNA in situ) PMID:12204251
- bdnf.L: (NF stage 45, RNA in situ) PMID:8873757; (NF stage 24, RNA in situ) PMID:17540021; 2 more
- shisa2.L: (NF stage 33 and 34, RNA in situ) PMID:17065233; (NF stage 35 and 36, RNA in situ) PMID:16741873
- fxr1.L: (NF stage 25, RNA in situ) PMID:20197067; (NF stage 28, RNA in situ) PMID:20197067
- chd4.L: (NF stage 32, RNA in situ) PMID:14729263; (NF stage 28 to 35/36, RNA in situ) PMID:14729263
- lmnb2.S (lamin B2 S homeolog): (NF stage 40 to 45, RNA in situ) PMID:22341447
- ncoa1.L: (NF stage 32, RNA in situ) PMID:22196400
- tubb2b.S: (NF stage 33 and 34, RNA in situ) PMID:9268569; (NF stage 24, RNA in situ) PMID:15975940; 12 more
- rpl4.L: (NF stage 32, RNA in situ) PMID:9375795
- mtss1.2.L: (NF stage 28, RNA in situ) PMID:21471152; (NF stage 35 and 36, RNA in situ) PMID:21471152; 1 more
- tp53bp2.L: (NF stage 26 to 32, RNA in situ) PMID:28634230
- dimt1.L: (NF stage 24, RNA in situ) PMID:15254896; (NF stage 47 to 51, RNA in situ) PMID:15254896; 2 more
- efnb2.L: (NF stage 40 to 50, RNA in situ) PMID:15558486; (NF stage 40, RNA in situ) PMID:12165469; 1 more
- tubb2b.L: (NF stage 42, RNA in situ) PMID:16903786; (NF stage 28, RNA in situ) PMID:31899211; 3 more
- tpbg.S: (NF stage 31, RNA in situ) PMID:22100263; (NF stage 24, RNA in situ) PMID:22100263
- tpmt.L (thiopurine S-methyltransferase L homeolog): (NF stage 32, RNA in situ) PMID:12112470; (NF stage 26 to 32, RNA in situ) PMID:12112470
- slc16a1.S: (NF stage 26 to 32, RNA in situ) PMID:28634230
- ngfr.L: (NF stage 39 to 46, RNA in situ) PMID:11598917
- foxc2.L: (NF stage 37 and 38, RNA in situ) PMID:8735935
- shroom1.L: (NF stage 25, RNA in situ) PMID:19384856
- bzw2.L: (NF stage 42, RNA in situ) PMID:24801179; (NF stage 19, RNA in situ) PMID:24801179; 1 more
- pbrm1.L (polybromo 1 L homeolog): (NF stage 26 to 32, RNA in situ) PMID:28634230
- rarg.S: (NF stage 33 and 34, RNA in situ) PMID:8199051
- foxc2.S (forkhead box C2 S homeolog): (NF stage 35 and 36, RNA in situ) PMID:20431116
- szl.L: (NF stage 29 and 30, RNA in situ) PMID:23213419
- fgf7.L: (NF stage 33 and 34 to 35/36, RNA in situ) PMID:25156440
- prrx1.L: (NF stage 29 and 30, RNA in situ) PMID:29896701
- scoc.S: (NF stage 37 and 38, RNA in situ) PMID:12204251
- cdh4.L: (NF stage 28, RNA in situ) PMID:18182442; (NF stage 18, RNA in situ) PMID:18182442
- pax6.L: (NF stage 32 to 35/36, RNA in situ) PMID:12204256; (NF stage 19 to 21, RNA in situ) PMID:26864374; 122 more
- myo1d.L: (NF stage 29 and 30, RNA in situ) PMID:19382939; (NF stage 12 to 29/30, RNA in situ) PMID:19382939
- tgfb1.L: (NF stage 42, RNA in situ) PMID:10906463; (NF stage 35 and 36, RNA in situ) PMID:10906463
- ptch1.S (patched 1 S homeolog): (NF stage 28 to 41, RNA in situ) PMID:12620982; (NF stage 26, RNA in situ) PMID:11165486; 3 more
- otx2.S: (NF stage 14 to 32, RNA in situ) PMID:12112470; (NF stage 12.5, RNA in situ) PMID:17074314; 69 more
- smad3.L: (NF stage 32, RNA in situ) PMID:21515365
- dpysl2.L: (NF stage 27, RNA in situ) PMID:9675418; (NF stage 20, RNA in situ) PMID:9675418; 3 more
- gbx2.2.L: (NF stage 21, RNA in situ) PMID:8652408; (NF stage 31, RNA in situ) PMID:8652408
- prox1.L: (NF stage 26, RNA in situ) PMID:20116373; (NF stage 31, RNA in situ) PMID:10631811; 19 more
- slc6a9.L: (NF stage 40, RNA in situ) PMID:28863786
- kdm3a.L: (NF stage 24, RNA in situ) PMID:29042477; (NF stage 26 to 32, RNA in situ) PMID:28634230; 1 more
- spry2.L: (NF stage 35 and 36, RNA in situ) PMID:22988910
- cldn19.S: (NF stage 35 and 36, RNA in situ) PMID:18492243
- psen2.L: (adult frog stage, RNA in situ) PMID:9070286
- hes2.L: (NF stage 24, RNA in situ) PMID:27576864; (NF stage 11 to 41, RNA in situ) PMID:17008450; 2 more
- tuba1c.L: (NF stage 32, RNA in situ) PMID:21084603
- mapk11.L: (NF stage 28, RNA in situ) PMID:19933839
- s1pr2.L: (NF stage 40, RNA in situ) PMID:20712001
- hoxa13.S: (NF stage 26, RNA in situ) PMID:11472855; (NF stage 32, RNA in situ) PMID:11472855
- ptprf.L: (NF stage 35 and 36, RNA in situ) PMID:10727868; (NF stage 24 to 25, RNA in situ) PMID:10727868; 2 more
- hapln3.L: (NF stage 33 and 34, RNA in situ) PMID:18486123
- set.S: (NF stage 28, RNA in situ) PMID:16426602
- abl2.L: (NF stage 28, RNA in situ) PMID:22305799; (NF stage 22, RNA in situ) PMID:22305799
- casz1.L: (NF stage 29 and 30, RNA in situ) PMID:18410736; (NF stage 29 and 30 to 40, RNA in situ) PMID:18410736; 2 more
- znf423.L (zinc finger protein 423 L homeolog): (NF stage 33 and 34, RNA in situ) PMID:20547764; (NF stage 28, RNA in situ) PMID:20547764
- foxf2.L: (NF stage 29 and 30, RNA in situ) PMID:20336609
- pax7.L: (NF stage 32 to 33/34, RNA in situ) PMID:20116373
- xbp1.L: (NF stage 28, RNA in situ) PMID:33098302
- pten.L: (NF stage 26 to 32, RNA in situ) PMID:28634230
- mtor.L: (NF stage 37 and 38, RNA in situ) PMID:21069826; (NF stage 35 and 36, RNA in situ) PMID:24733901
- phf20l1.L: (NF stage 28, RNA in situ) PMID:18472403
- pcsk5.S: (neurula stage, RNA in situ) PMID:15844195; (NF stage 28 to 29/30, RNA in situ) PMID:15844195
- hunk.L: (NF stage 23, RNA in situ) PMID:16790480; (NF stage 29 and 30, RNA in situ) PMID:16790480
- hexim1.L: (NF stage 26 to 32, RNA in situ) PMID:28634230
- e2f1.L: (NF stage 26 to 32, RNA in situ) PMID:28634230
- furin.L (furin, paired basic amino acid cleaving enzyme L homeolog): (NF stage 28 to 32, RNA in situ) PMID:15844195
- fbl.L: (NF stage 25, RNA in situ) PMID:35041640; (NF stage 32, RNA in situ) PMID:35041640
- efnb1.L: (NF stage 42, RNA in situ) PMID:24801179; (NF stage 16, RNA in situ) PMID:24801179; 4 more
- tacc2.L: (NF stage 33 and 34, RNA in situ) PMID:27559128
- vps26a.L: (NF stage 32, RNA in situ) PMID:22196400
- slit2.S: (NF stage 35 and 36 to 37/38, RNA in situ) PMID:19961927; (NF stage 35 and 36, RNA in situ) PMID:19961927
- hipk1.L: (NF stage 35 and 36, RNA in situ) PMID:19183803; (NF stage 25 to 35/36, RNA in situ) PMID:19183803
- mxd1.L: (NF stage 27, RNA in situ) PMID:15973701
- tph1.L: (NF stage 31, RNA in situ) PMID:24598162; (NF stage 32, RNA in situ) PMID:26217756; 1 more
- pdzrn3.L: (NF stage 28, RNA in situ) PMID:26934292; (NF stage 37 and 38, RNA in situ) PMID:26934292; 1 more
- hdac1.S: (NF stage 45, RNA in situ) PMID:11128570
- usf1.S: (NF stage 25, RNA in situ) PMID:18585979; (NF stage 33 and 34, RNA in situ) PMID:18585979; 1 more
- nrcam.L (neuronal cell adhesion molecule L homeolog): (NF stage 1 to 66, RNA in situ) PMID:27942869
- ammecr1.L: (NF stage 29 and 30, RNA in situ) PMID:15893974
- tead2.S: (NF stage 40, RNA in situ) PMID:26393999; (NF stage 33 and 34, RNA in situ) PMID:17939122; 2 more
- kmt5c.L: (NF stage 33 and 34, RNA in situ) PMID:23382689; (NF stage 17, RNA in situ) PMID:23382689; 4 more
- dhrs3.L: (NF stage 35 and 36, RNA in situ) PMID:20563993; (NF stage 29 and 30, RNA in situ) PMID:20563993
- gpr4l.L: (NF stage 19, RNA in situ) PMID:26244992
- wnt6.S: (NF stage 23, RNA in situ) PMID:18224714; (NF stage 43, RNA in situ) PMID:18224714; 4 more
- rax.L: (NF stage 41, RNA in situ) PMID:17110173; (NF stage 20, RNA in situ) PMID:16554360; 42 more
- nkx2-3.S: (NF stage 27 to 29/30, RNA in situ) PMID:11076677; (NF stage 32, RNA in situ) PMID:11076677; 1 more
- foxk2.L: (NF stage 8 to 35/36, RNA in situ) PMID:15656969; (NF stage 5 (16-cell) to 35/36, RNA in situ) PMID:14986136
- hk1.L: (NF stage 28, RNA in situ) PMID:11091085
- fermt2.L: (NF stage 29 and 30, RNA in situ) PMID:21761481; (NF stage 22, RNA in situ) PMID:21761481
- myf6.L: (NF stage 31 to 32, RNA in situ) PMID:20209434; (NF stage 41, RNA in situ) PMID:19389348
- smoc1.L: (NF stage 26, RNA in situ) PMID:27101391; (NF stage 24, RNA in situ) PMID:19414592; 1 more
- tbx5.L (T-box 5 L homeolog): (NF stage 35 and 36, RNA in situ) PMID:30352852; (NF stage 42, RNA in situ) PMID:12112877
